Organism: Bos taurus
Source: Gene Ontology annotations
Aspect: biological process
Evidence codes: ISS sequence or structural similarity

Genes annotated directly (1):
- MAD2L2 (mitotic arrest deficient 2 like 2): involved in, ISS

GO term: negative regulation of ubiquitin protein ligase activity
Any process that stops, prevents or reduces the frequency, rate or extent of ubiquitin protein ligase activity.
Identifier: GO:1904667
Synonyms: down regulation of protein ubiquitination activity; down regulation of ubiquitin ligase activity; down regulation of ubiquitin protein ligase activity; down-regulation of protein ubiquitination activity; down-regulation of ubiquitin ligase activity; down-regulation of ubiquitin protein ligase activity
Parent terms: is a negative regulation of ubiquitin-protein transferase activity; is a regulation of ubiquitin protein ligase activity
